# cataract 21 multiple types

Organism: Mus musculus
Source: Alliance of Genome Resources disease annotations
Evidence codes: IEA electronic annotation; TAS traceable author statement

A cataract that has material basis in heterozygous mutation in the MAF gene on chromosome 16q23.

Associated genes (1):
- Maf (MAF bZIP transcription factor): implicated, TAS (Maf<Ofl>) PMID:12620964 | implicated via orthology, IEA based on MAF (Hsa)

Identifier: DOID:0110256
Synonyms: cataract 21 multiple types, with or without microcornea; CCA4; congenital cataract, cerulean type, 4; CTRCT21; pulverulent cataract, juvenile-onset
Parent terms: is a autosomal dominant disease; is a cataract
